Organism: Homo sapiens
Source: DIANA-TarBase v9

Targets supported by qCLASH (1):
PIM3

microRNA: hsa-miR-6821-3p
